Organism: Mus musculus
Source: Alliance of Genome Resources disease annotations
Evidence codes: IEA electronic annotation

Associated genes (1):
- Tnni2 (troponin I, skeletal, fast 2): implicated via orthology, IEA based on TNNI2 (Hsa)

Disease: distal arthrogryposis type 2B1
A distal arthrogryposis type 2B that has material basis in heterozygous mutation in the TNNI2 gene on chromosome 11p15.5.
Identifier: DOID:0111600
Synonyms: DA2B1; TNNI2-related condition
Parent terms: is a autosomal dominant disease; is a distal arthrogryposis type 2B
